Organism: Homo sapiens
Source: Enrichr library lncHUB lncRNA Co-Expression
Set type: genes whose expression correlates most with the named gene across public RNA-seq samples
Resource: https://amp.pharm.mssm.edu/lnchub/

Genes (100):
- AGO3 (argonaute RISC catalytic component 3)
- ANKRD20A1 (ankyrin repeat domain 20 family member A1)
- ANKRD20A2P (ankyrin repeat domain 20 family member A2, pseudogene)
- ANKRD20A3P (ankyrin repeat domain 20 family member A3, pseudogene)
- ANKRD20A4P (ankyrin repeat domain 20 family member A4, pseudogene)
- ANKRD36 (ankyrin repeat domain 36)
- ARHGAP29 (Rho GTPase activating protein 29)
- ATAD5 (ATPase family AAA domain containing 5)
- ATP6V0A2 (ATPase H+ transporting V0 subunit a2)
- BAZ2B (bromodomain adjacent to zinc finger domain 2B)
- BPTF (bromodomain PHD finger transcription factor)
- BTBD18 (BTB domain containing 18)
- C1orf141 (chromosome 1 open reading frame 141)
- CACNB4 (calcium voltage-gated channel auxiliary subunit beta 4)
- CALCOCO2 (calcium binding and coiled-coil domain 2)
- CCDC175 (coiled-coil domain containing 175)
- CCNL1 (cyclin L1)
- CD160 (CD160 molecule)
- CDH9 (cadherin 9)
- CEP135 (centrosomal protein 135)
- CERKL (CERK like autophagy regulator)
- DGKE (diacylglycerol kinase epsilon)
- DNAH7 (dynein axonemal heavy chain 7)
- DOCK1 (dedicator of cytokinesis 1)
- EBLN2 (endogenous Bornavirus like nucleoprotein 2)
- FCER1A (Fc epsilon receptor Ia)
- GALNTL5 (polypeptide N-acetylgalactosaminyltransferase like 5)
- GCNT7 (glucosaminyl (N-acetyl) transferase family member 7)
- GPR32 (G protein-coupled receptor 32)
- HELZ (helicase with zinc finger)
- HSF5 (heat shock transcription factor 5)
- HTR1E (5-hydroxytryptamine receptor 1E)
- HTR1F (5-hydroxytryptamine receptor 1F)
- IMPG1 (interphotoreceptor matrix proteoglycan 1)
- ITGA4 (integrin subunit alpha 4)
- KANSL1L (KAT8 regulatory NSL complex subunit 1 like)
- KITLG (KIT ligand)
- KMT2C (lysine methyltransferase 2C)
- KRABD5 (KRAB domain containing 5)
- LATS1 (large tumor suppressor kinase 1)
- LCOR (ligand dependent nuclear receptor corepressor)
- LDHAL6B (lactate dehydrogenase A like 6B)
- LIF (LIF interleukin 6 family cytokine)
- LRCH2 (leucine rich repeats and calponin homology domain containing 2)
- MBD5 (methyl-CpG binding domain protein 5)
- MDGA2 (MAM domain containing glycosylphosphatidylinositol anchor 2)
- MEF2C (myocyte enhancer factor 2C)
- MMS22L (MMS22 like, DNA repair protein)
- MYO6 (myosin VI)
- NCOA7 (nuclear receptor coactivator 7)
- NCR1 (natural cytotoxicity triggering receptor 1)
- NFAT5 (nuclear factor of activated T cells 5)
- NFKBIZ (NFKB inhibitor zeta)
- NRIP1 (nuclear receptor interacting protein 1)
- OCLM
- OR13H1 (olfactory receptor family 13 subfamily H member 1)
- OR4F3 (olfactory receptor family 4 subfamily F member 3)
- PHIP (PHIP subunit of CUL4-Ring ligase complex)
- POU1F1 (POU class 1 homeobox 1)
- RASA2 (RAS p21 protein activator 2)
- RC3H1 (ring finger and CCCH-type domains 1)
- RGPD5 (RANBP2 like and GRIP domain containing 5)
- RGPD6 (RANBP2 like and GRIP domain containing 6)
- RGPD8 (RANBP2 like and GRIP domain containing 8)
- RIF1 (replication timing regulatory factor 1)
- RORB (RAR related orphan receptor B)
- SCAI (suppressor of cancer cell invasion)
- SLC12A6 (solute carrier family 12 member 6)
- SLC35F5 (solute carrier family 35 member F5)
- SLC60A2 (solute carrier family 60 member 2)
- SMG1 (SMG1 nonsense mediated mRNA decay associated PI3K related kinase)
- SUMO4 (small ubiquitin like modifier 4)
- SYNE1 (spectrin repeat containing nuclear envelope protein 1)
- TAS2R30 (taste 2 receptor member 30)
- TAS2R46 (taste 2 receptor member 46)
- TMEM272 (transmembrane protein 272)
- TNRC6B (trinucleotide repeat containing adaptor 6B)
- USP34 (ubiquitin specific peptidase 34)
- UTRN (utrophin)
- WDR74 (WD repeat domain 74)
- ZBTB37 (zinc finger and BTB domain containing 37)
- ZDBF2 (zinc finger DBF-type containing 2)
- ZNF100 (zinc finger protein 100)
- ZNF124 (zinc finger protein 124)
- ZNF207 (zinc finger protein 207)
- ZNF292 (zinc finger protein 292)
- ZNF439 (zinc finger protein 439)
- ZNF460 (zinc finger protein 460)
- ZNF493 (zinc finger protein 493)
- ZNF518A (zinc finger protein 518A)
- ZNF66 (zinc finger protein 66)
- ZNF69 (zinc finger protein 69)
- ZNF700 (zinc finger protein 700)
- ZNF708 (zinc finger protein 708)
- ZNF724 (zinc finger protein 724)
- ZNF730 (zinc finger protein 730)
- ZNF790 (zinc finger protein 790)
- ZNF808 (zinc finger protein 808)
- ZNF83 (zinc finger protein 83)
- ZSCAN23 (zinc finger and SCAN domain containing 23)

Gene list: GPC5-AS2
